Organism: Homo sapiens
Source: miEAA, miRPathDB Reactome mature

microRNAs (41):
- hsa-miR-8067
- hsa-miR-324-3p
- hsa-miR-100-5p
- hsa-miR-125b-5p
- hsa-miR-218-5p
- hsa-miR-615-3p
- hsa-miR-331-3p
- hsa-miR-4748
- hsa-miR-31-5p
- hsa-miR-193a-5p
- hsa-miR-1250-5p
- hsa-let-7a-5p
- hsa-miR-149-5p
- hsa-miR-22-3p
- hsa-miR-99a-5p
- hsa-miR-1260b
- hsa-miR-1296-5p
- hsa-miR-6717-5p
- hsa-miR-18a-3p
- hsa-miR-182-5p
- hsa-miR-324-5p
- hsa-miR-744-5p
- hsa-miR-4477a
- hsa-miR-410-5p
- hsa-miR-186-5p
- hsa-miR-4433a-5p
- hsa-miR-92a-3p
- hsa-miR-193b-3p
- hsa-miR-505-5p
- hsa-miR-323b-5p
- hsa-miR-6508-5p
- hsa-miR-328-3p
- hsa-miR-484
- hsa-miR-17-3p
- hsa-miR-1180-3p
- hsa-miR-423-3p
- hsa-miR-652-3p
- hsa-miR-16-5p
- hsa-miR-4464
- hsa-miR-15b-5p
- hsa-miR-766-3p

microRNA set: Influenza Viral RNA Transcription and Replication
